Organism: Dictyostelium discoideum
Source: Gene Ontology annotations
Aspect: biological process
Evidence codes: IBA biological aspect of ancestor

Genes annotated directly (1):
- DDB_G0278773 (major sperm protein domain-containing protein): involved in, IBA

Further genes annotated to more specific terms (1):
DDB_G0279823

GO term: endoplasmic reticulum membrane organization
A process that is carried out at the cellular level which results in the assembly, arrangement of constituent parts, or disassembly of an endoplasmic reticulum membrane.
Identifier: GO:0090158
Synonyms: endoplasmic reticulum membrane organisation
Parent terms: is a membrane organization; part of endoplasmic reticulum organization
Child terms with annotated genes: endoplasmic reticulum membrane fusion (1)
